KLF1 (KLF transcription factor 1)
Homo sapiens, ChEA3 tissue library, other lower GI

Content: genes co-expressed with the factor in samples of this tissue

Co-expressed genes (300):
RPL7P2, SLC39A2, RP11-259G18.1, FKBP4P7, KRT33A, BECN2, RPL29P28, RP5-967N21.2, RP4-592A1.2, C6orf15, RPS20P32, RPL31P1, RP11-644F5.12, AC090453.1, HNRNPA1P73, RP11-382B18.3, RPL14P5, ELOCP18, CTD-2547E10.3, PFN3, RP11-348A7.1, VCX3A, CTD-2213F21.1, RP4-687K1.2, RP11-332G1.1,
RP11-136I14.3, RP11-232L2.1, EIF3KP3, YBX1P9, AC000374.1, RP11-158O16.1, RAC1P4, SEPHS1P4, RPSAP32, EIF4BP4, AC097713.5, RP11-641C17.2, RP11-278L15.7, PPIAP13, PPIAP26, RP11-403D15.1, DDX11L10, SERBP1P1, GHSR, TPPP2, RPL23AP94, RPL27AP, GS1-388B5.4, MUCL1, AC005229.7,
KRT18P49, RPL23AP31, KRT8P36, GDI2P1, RP11-267D19.2, ASS1P9, RP11-154D3.1, RPL13, FTH1P21, RPL23AP67, RPL12P17, AGRP, GLTPP1, AC005077.5, CSNK1G2P1, RP11-249C24.12, KNOP1P1, SIRPD, KRT18P25, RP11-420J11.1, U40455.1, MPL, GP9, SIGLEC7, RP11-70F11.2,
OR11H7, ATP8B5P, RP11-42D20.1, SPCS2P1, BX842568.4, PDZPH1P, NAP1L1P3, LUZP4P1, RP11-365O16.5, RPS20P23, TMSB4Y, BCRP5, HNRNPCP8, BTF3P13, KRT18P29, CTD-2233C11.3, U91328.2, SC22CB-1E7.1, RPL13AP25, RPSAP71, RP11-715J22.1, RP11-163O19.8, RNF152P1, LINC01556, RPSAP24,
CH17-8C20.5, CCL18, OR7E22P, H2AC10P, CBY2, BCAS2P1, RP4-799P18.5, CAPN11, HBZP1, SLAMF9, CCL17, RPS3AP4, TUBA3GP, MARCO, RETN, OR5AK4P, RPSAP43, KRT8P14, RPL17P1, TREM2, RPL37P1, GPR62, EEF1A1P36, POTEB3, RP11-151F5.2,
RP11-781E19.1, RP11-256K7.1, RPL31P50, CLPSL2, NPPC, RP11-640N20.8, MTATP6P20, AHSP, CCL13, TUBBP6, HMHB1, HCST, OR52H1, WI2-1896O14.1, TMEM95, MYL6P2, IL4I1, SPATC1, SLAMF8, PHF24, RP6-218J18.2, RP3-417G15.1, NCF1C, KRT18P39, CRIPTO3,
RPS19P1, NXPE1, MFSD6L, SPTA1, RPL9P32, RPS15AP17, ADAM3A, HSPA8P3, RP11-472I20.6, VPREB3, HLA-T, UPK2, RP4-576H24.4, OR51R1P, GUCY2EP, RPSA2, EOLA1, H3C11, PPARG, RP11-692N5.2, EOLA2, AGBL1, RPL30P10, SMIM11, RPL7P52,
RP11-211N8.3, RP11-462D18.2, FCER1G, RP11-815J4.7, RP11-206F17.2, PDF, RP11-874G11.1, RP11-509M23.1, FCN1, PHKA1P1, SORD2P, HAVCR1, LILRB4, RPL34P31, PIWIL3, CTD-2377D24.2, RP11-84C10.1, CYP3A7, RP11-181D18.4, ADORA2B, CCL3, IGBP1P4, FCGR1BP, AC105399.2, FCGR2B,
COXFA4L3, MMP9, RPL35P1, KRT8P3, CPA6, TYROBP, AC007064.25, RP3-422G23.4, CPLX4, RP11-422P24.9, FCGR1A, TIPE2, OR52K2, RP11-460B17.1, SIGLEC5, CCL4, NLRP5, RP11-577H5.5, PEBP4, HLA-J, RP11-138C24.2, CCDC183, RPL35, RP11-93O17.1, OR52K3P,
CD52, CBR3, LINGO3, TPH1, CLEC10A, ALB, RPL23AP23, RPL24P4, DOK2, LDHBP2, METTL25, TNNI2, RPL8, RP11-343B22.2, NEFL, CROCCP5, SPMAP1, OR52K1, OR52P2P, DPEP2, HMGN2P15, RPL21P134, GAPDHP69, ALAS2, FTH1P12,
FER1L6, SIGLEC16, PPBP, VSTM2A, BMP3, SGCA, RPL23AP6, RP13-122B23.9, CH507-236L23.2, CH507-338C24.2, SCN3A, HEMGN, GALNT5, GARIN4, RPS5P3, HSPD1P7, HLA-DRB3, TMED6, HLA-DOB, ITGB2, ADGRF3, RS1, ADK, CTC-550B14.1, RPL6P9,
PRSS57, RP11-253I19.4, SNRPEP10, SLC19A3, AC104389.1, ITIH2, CMC4, FNDC9, CTD-2370N5.3, RP11-685B14.3, SATB2, CYP2D8P, SORL1, CYB5A, CD5L, RIMS4, FDPSP8, SNCA, HBBP1, CTC-512J14.7, RPL12P41, FPR3, NPY2R, XXBAC-BPG246D15.9, PUDP
